cardiogenic
Homo sapiens, Harmonizome dataset GeneRIF Biological Term Annotations

Set type: biological term
Association: gene-biological term associations from literature-supported statements describing functions of genes
Measurement: association by literature curation

Genes (10):
- CRP (C-reactive protein)
- IL10 (interleukin 10)
- MMP9 (matrix metallopeptidase 9)
- MYC (MYC proto-oncogene, bHLH transcription factor)
- NPPB (natriuretic peptide B)
- POU5F1 (POU class 5 homeobox 1)
- SERPINE1 (serpin family E member 1)
- SOD2 (superoxide dismutase 2)
- SOX17 (SRY-box transcription factor 17)
- SOX2 (SRY-box transcription factor 2)
